SSTR2 (somatostatin receptor 2)
Homo sapiens, TransmiR v3, literature

Regulated microRNAs, direction not stated (1):
- hsa-mir-361: PMID 23128854
